# PMC10352603-CTM2-13-e1335-s004.xlsx-Gene UP-GSE157284

Organism: Homo sapiens
Source: Enrichr library Rummagene signatures
Set type: gene sets mined from supplementary tables of open-access papers
Resource: https://rummagene.com/

Labelled up (546):
ABI1, ACAP2, ADAM9, ADCY7, ADD3, AFG3L2, AHCTF1, AHNAK, AIM2, ALDH2, ALOX5, ALOX5AP, ANKRD12, ANKRD44, ANP32B, ANP32E, ANXA1, ANXA4, ANXA7, AP1G1, AP3S1, APLP2, APOBEC3B, APOBEC3D, APOBEC3F,
APOBEC3G, APOBEC3H, APOC1, APOL1, APOL2, APOL3, APOL4, APOL6, ARAP2, ARF6, ARFGEF1, ARHGAP9, ARIH1, ARPC2, ARPC5, ASAH1, ASAP1, ATE1, ATL2, ATP5F1C, ATP5MK, ATP5PF, ATP6AP2, ATRX, ATXN1L,
AURKA, B2M, BARD1, BAZ1A, BBX, BCL2L11, BIRC2, BIRC3, BOLA2, BOLA2B, C1QBP, C1S, C3, CALHM6, CASP1, CBX5, CCAR1, CCL5, CCL8, CCR1, CCR5, CCT8, CD164, CD44, CD47,
CD48, CD53, CD63, CD84, CDC42SE2, CDIPT, CDK17, CEBPZ, CELF2, CEP57, CEPT1, CETN3, CFAP97, CFLAR, CHMP5, CIBAR1, CIRBP, CKS2, CLEC2D, CLNS1A, CMPK2, CNOT9, COG3, COG5, CORO1A,
CORO1C, CPSF6, CREB1, CREG1, CSDE1, CTSC, CUL4B, CXCL10, CXCL11, CXCL9, CXCR4, CYBB, CYP1B1, DAD1, DAP3, DAPK1, DCAF13, DCN, DDX17, DENND4C, DENND6A, DENR, DERL1, DICER1, DNAJA1,
DOCK8, DPT, DPYSL2, DTX3L, DYNLT1, EBAG9, EDEM3, EFCAB14, EFR3A, EID1, EIF1AX, EIF1AY, EIF2AK2, EIF4G2, EIF5B, ELK3, ENTPD4, EPC1, EPSTI1, ERAP1, ERBIN, ESYT2, ETS1, EWSR1, EZH1,
FAM107B, FAM20A, FAM76A, FBN1, FBXO11, FCER1G, FCRL3, FCRL5, FGD2, FHIP2A, FKBP11, FOSB, FYB1, G3BP1, GABRP, GATAD2A, GBP1, GBP2, GBP3, GBP5, GDI2, GFM1, GGNBP2, GIMAP1, GIMAP7,
GLCCI1, GLG1, GLMP, GLRX, GNA13, GNPTAB, GOLT1B, GPX3, GTPBP8, GYG1, GZMA, H2AZ1, H2BC5, HAPSTR1, HAUS6, HCLS1, HERC6, HINT1, HLA-DMA, HLA-DOA, HLA-DOB, HLA-DQB1, HLA-DQB2, HLA-DRA, HMGB1,
HMGB2, HMGN3, HNRNPA3, HNRNPL, HP1BP3, HSDL2, HSP90AB1, HSP90AB3P, IDO1, IDS, IFI44, IFI44L, IFIH1, IFIT3, IFITM1, IFITM3, IFT38, IGSF6, IKZF1, IKZF3, IL2RA, IL2RB, IL2RG, INHBC, INIP,
IRF1, IRF2BPL, IRF4, ISCA1, ITM2B, JAK2, JAK3, JCHAIN, JUN, KARS1, KAT6A, KCTD12, KDM2B, KLF6, KLHDC7B, KLHL5, KLHL6, KPNA2, KPNB1, L1CAM, LAMP3, LCOR, LCP1, LCP2, LEF1,
LINS1, LSM8, LUC7L3, LY96, LYZ, MALSU1, MAN1A1, MAP1LC3B, MAP1LC3B2, MAP3K1, MAPK1, MBNL1, MCUR1, MDFIC, MED28, MED31, METTL14, METTL5, MEX3C, MIER1, MNDA, MOB1A, MPEG1, MPHOSPH8, MRPL40,
MRPL42, MS4A1, MSN, MT-CO1, MTHFSD, MTMR12, MTSS2, MX1, MX2, MYH10, N4BP1, NADK, NBN, NCOA3, NCOR2, NDFIP1, NDUFB2, NEK7, NEMF, NFKBIA, NIBAN1, NIPBL, NKG7, NLRC5, NOLC1,
NR3C1, NSMCE4A, NTAN1, NUB1, NUP88, OAS1, OAS2, OAZ1, OPTN, OSBPL8, OSBPL9, P2RX5, PAG1, PAPOLA, PAX5, PBX1, PCGF5, PCNP, PEBP1, PFKFB3, PGBD5, PGM2, PHF20L1, PHIP, PIAS1,
PIK3C2A, PLAC8, PLEK, PLEKHA2, PLEKHA3, PLPP5, POLR2B, POLR2G, POU2AF1, PPHLN1, PPIB, PPIG, PPP1R15B, PPP6C, PPP6R3, PPTC7, PRDM2, PRDX3, PRDX6, PRKCB, PRKD3, PRNP, PSMA4, PSMB4, PSMC2,
PSMC6, PSMD6, PSME1, PSME3, PTPN2, PTPN22, PTPRC, PYHIN1, RAB11A, RAB27A, RAB28, RAB7A, RABGAP1L, RALA, RALBP1, RANBP1, RAP1A, RAPH1, RASGRP1, RASSF3, RBM6, RBMS1, RCAN3, RCOR3, RDH10,
RESF1, REX1BD, RFC5, RGS10, RHCE, RHD, RHOQ, RICTOR, RIGI, RMP64, RNF114, RNF115, RNF144B, RNF19B, RNF213, ROPN1, ROPN1B, RORA, RPL27, RPN2, RPS29, RUNX3, SAMD9L, SAMHD1, SARAF,
SAT1, SCARB2, SCPEP1, SDAD1, SDCBP, SEC11A, SEC23B, SECISBP2, SEL1L3, SELENOH, SELENOP, SELL, SERBP1, SERPINA1, SERPINB1, SETD2, SFPQ, SFT2D2, SH3GLB1, SHFL, SHMT2, SIK1, SKAP2, SKP1, SLA,
SLAMF7, SLAMF8, SLC16A7, SLC20A1, SLC2A14, SLC2A3, SLC40A1, SLC6A6, SLFN5, SMAD2, SMARCA2, SMARCA4, SMC1A, SMC3, SMCHD1, SMURF2, SNRPA1, SNX5, SNX6, SOCS3, SOD1, SOD2, SP100, SP110, SP140,
SP140L, SPART, SPPL2A, SPTBN1, SRD5A1, SRGN, SRSF11, SRSF4, SRSF7, SSB, STAG2, STAT1, STK17B, STK4, STT3B, SUB1, SUPT6H, SYNE1, TACSTD2, TAGAP, TAP1, TAP2, TAPBP, TASOR2, TCF7L2,
TERF1, TEX10, TFRC, THUMPD1, THUMPD3, TLN1, TM2D1, TM4SF1, TM9SF3, TMBIM4, TMEM107, TMEM123, TMEM14B, TMEM14C, TMEM14DP, TMEM14EP, TNFSF10, TNFSF13B, TNPO1, TOMM5, TOP2B, TPM3, TRAF1, TRAF3IP3, TRIM33,
TTC19, TXNDC12, TXNL1, UBE2B, UBE2G1, UBE2N, UBE2NL, UBQLN1, UBR3, UCHL1, UHMK1, USP1, USP10, USP34, USP4, USP48, VAPA, VPS45, VPS54, WAC, WARS1, WDR11, WIPF1, WTAP, XAF1,
XPOT, XRN1, YME1L1, YPEL5, YTHDC1, YWHAB, YWHAZ, YY1, ZBTB1, ZBTB33, ZC3H12D, ZC3H15, ZDHHC21, ZFAND6, ZFC3H1, ZMYND11, ZNF22, ZNF512B, ZNF518B, ZNF791, ZWILCH

Study: PMC10352603, GSE157284
